Relations of Homo sapiens EDNRA in curated interaction databases, through Pathway Commons

EDNRA interacts with ADGRL1 (BioGRID) [PMID 33961781]; ANKRD13A (BioGRID) [PMID 33961781]; ARL5B (IntAct/BioGRID) [PMID 26186194, 28514442, 33961781]; ARRB1 (IntAct/DIP/BioGRID) [PMID 19202075]; ARRB2 (IntAct/DIP/BioGRID) [PMID 19202075]; ATP1A3 (BioGRID) [PMID 33961781]; AXIN1 (DIP) [PMID 19202075]; BCL2L11 (IntAct/BioGRID) [PMID 26186194, 28514442, 33961781]; CAV2 (BioGRID) [PMID 33961781]; COPS5 (BioGRID) [PMID 20034471]; EBP (IntAct/BioGRID) [PMID 26186194, 28514442, 33961781]; EDN1 (IntAct/BioGRID/HPRD) [PMID 7509919, 10770212, 23597562]; EDN3 (HPRD) [PMID 11982704]; ENDOD1 (BioGRID) [PMID 33961781]; GNA11 (BioGRID/HPRD) [PMID 10789830]; GNAI2 (HPRD) [PMID 7882989]; GPAT3 (BioGRID) [PMID 33961781]; GRK6 (HPRD) [PMID 9211925]; HDAC7 (BioGRID) [PMID 11262386]; IFITM3 (BioGRID) [PMID 33961781]; KAT5 (BioGRID/HPRD) [PMID 11262386]; KDELR1 (BioGRID) [PMID 33961781]; KDELR2 (BioGRID) [PMID 33961781]; LMBR1 (IntAct/BioGRID) [PMID 26186194, 28514442]; MBOAT7 (BioGRID) [PMID 33961781].
EDNRA interacts with MCL1 (IntAct/BioGRID) [PMID 26186194, 28514442, 33961781]; MGST3 (BioGRID) [PMID 33961781]; MPDU1 (BioGRID) [PMID 33961781]; MT-CO1 (IntAct/BioGRID) [PMID 26186194, 28514442]; MT-ND1 (IntAct/BioGRID) [PMID 26186194, 28514442]; MTX1 (IntAct/BioGRID) [PMID 26186194, 28514442, 33961781]; MTX2 (BioGRID) [PMID 33961781]; OXA1L (BioGRID) [PMID 33961781]; PIGU (BioGRID) [PMID 33961781]; PTDSS2 (BioGRID) [PMID 33961781]; PXMP2 (BioGRID) [PMID 26186194]; REEP4 (BioGRID) [PMID 33961781]; RNF185 (BioGRID) [PMID 33961781]; RUSF1 (BioGRID) [PMID 33961781]; SLC25A4 (BioGRID) [PMID 33961781]; SLC30A7 (BioGRID) [PMID 33961781]; SLC5A3 (BioGRID) [PMID 26186194]; SMPD2 (BioGRID) [PMID 33961781]; SRC (IntAct/DIP/BioGRID) [PMID 19202075]; SYNGR2 (IntAct/BioGRID) [PMID 26186194, 28514442, 33961781]; TMBIM6 (BioGRID) [PMID 33961781]; TMEM126A (BioGRID) [PMID 33961781]; TMEM87A (BioGRID) [PMID 33961781]; UNC93B1 (BioGRID) [PMID 33961781]; VKORC1L1 (BioGRID) [PMID 26186194].
EDNRA interacts with VPS11 (BioGRID) [PMID 9645692]; XPO5 (BioGRID) [PMID 33961781].
EDNRA is in a complex with EDN1 (CORUM) [PMID 7509919].